PMC3181439__F1
Homo sapiens, Harmonizome dataset PFOCR Pathway Figure Associations 2023

Jun N-terminal kinase signaling pathway (Pathway Figure Optical Character Recognition, )

Study: PMC3181439
Link: https://pfocr.wikipathways.org/figures/PMC3181439__F1.html
Set type: pathway

Genes (13):
AKT1 CDC25A GCK RXRA HSF1 STAT3 DUSP19 ATF2 TRAF2 APP KLC1 BAX DAXX
